Organism: Saccharomyces cerevisiae
Source: YeastEnrichr library KEGG 2019
Set type: genes taking part in a curated pathway

Genes (10):
- CYS3 (cystathionine gamma-lyase CYS3)
- IRC7 (cysteine-S-conjugate beta-lyase IRC7)
- MES1 (methionine--tRNA ligase MES1)
- MET3 (sulfate adenylyltransferase)
- MET6 (5-methyltetrahydropteroyltriglutamate-homocysteine S-methyltransferase)
- MSM1 (methionine--tRNA ligase MSM1)
- STR2 (cystathionine gamma-synthase)
- STR3 (cystathionine beta-lyase STR3)
- TRR1 (thioredoxin-disulfide reductase TRR1)
- TRR2 (thioredoxin-disulfide reductase TRR2)

Gene list: Selenocompound metabolism
